# Thsd7b

Organism: Mus musculus
Source: miEAA, miRTarBase mature

microRNAs (2):
mmu-miR-26a-5p mmu-miR-203-3p
